MP:0001410 head bobbing
Mus musculus, Enrichr library MGI Mammalian Phenotype 2017

Set type: genes associated with a phenotype

Genes (37):
- Atp2b2 (ATPase, Ca++ transporting, plasma membrane 2)
- Bdnf (brain derived neurotrophic factor)
- Cacng2 (calcium channel, voltage-dependent, gamma subunit 2)
- Cars2 (cysteinyl-tRNA synthetase 2, mitochondrial)
- Cdh23 (cadherin related 23 (otocadherin))
- Chd7 (chromodomain helicase DNA binding protein 7)
- Clic5 (chloride intracellular channel 5)
- Clrn1 (clarin 1)
- Col2a1 (collagen, type II, alpha 1)
- Drd3 (dopamine receptor D3)
- Efnb2 (ephrin B2)
- Elmod1 (ELMO/CED-12 domain containing 1)
- Ephb2 (Eph receptor B2)
- Eya1 (EYA transcriptional coactivator and phosphatase 1)
- Gfi1 (growth factor independent 1 transcription repressor)
- Grxcr1 (glutaredoxin, cysteine rich 1)
- Jag1 (jagged 1)
- KCNE1B
- Kcnq1 (potassium voltage-gated channel, subfamily Q, member 1)
- Maoa (monoamine oxidase A)
- Mir96 (microRNA 96)
- Myo15a (myosin XVA)
- Myo6 (myosin VI)
- Myo7a (myosin VIIA)
- Pcdh15 (protocadherin 15)
- Phex (phosphate regulating endopeptidase homolog, X-linked)
- Pou3f4 (POU domain, class 3, transcription factor 4)
- Pou4f3 (POU domain, class 4, transcription factor 3)
- Scn1a (sodium channel, voltage-gated, type I, alpha)
- Slc12a2 (solute carrier family 12, member 2)
- Slc26a4 (solute carrier family 26, member 4)
- Sox2 (SRY (sex determining region Y)-box 2)
- Sptbn4 (spectrin beta, non-erythrocytic 4)
- Unc5c (unc-5 netrin receptor C)
- Ush1c (USH1 protein network component harmonin)
- Whrn (whirlin)
- Zeb1 (zinc finger E-box binding homeobox 1)
